# muscle cell differentiation

Organism: Drosophila melanogaster
Source: Gene Ontology annotations
Aspect: biological process
Evidence codes: IMP mutant phenotype

The process in which a relatively unspecialized cell acquires specialized features of a muscle cell.

Genes annotated directly (1):
- Mhc (Myosin heavy chain): involved in, IMP PMID:16297904

Further genes annotated to more specific terms (115):
Mical, flr, Hem, CG3894, C1GalTA, slou, Scgdelta, hts, how, bt, pnt, Rab2, rst, mirr, Zasp52, LanB1, Vps11, Vav, WASp, kon, Lasp, kn, Six4, numb, Vamp7,
fliI, Rac1, fln, Col4a1, sing, Atg1, rost, rhea, mask, dock, spdi, Atg18a, Mlp84B, Actn, tw, SCAR, sd, tn, lmd, wap, sty, CalpA, Dys, Zasp66, bru1,
Mef2, hbs, pcs, twi, mys, sns, tup, Arp3, htl, cher, aop, br, Obsc, kirre, Rab7, N, Crk, Mlc2, Prm, wupA, if, caup, Mp20, up, l(2)efl,
Rac2, Arf6, robo3, lbe, CanB2, mib2, mbc, rols, dor, Vps39, Syx17, abd-A, Act88F, rt, jeb, Vrp1, tin, Ced-12, blow, ara, ball, zip, Bsg, siz, Atg3,
Ubx, DAAM, tmod, Snap29, C3G, sls, MnM, CG9849, Dg, Pak3, Antp, zormin, Zasp67, dia, Whamy

Identifier: GO:0042692
Parent terms: is a cell differentiation; part of muscle structure development
Child terms with annotated genes: muscle cell fate commitment (15); striated muscle cell differentiation (82); muscle cell development (73)
